Organism: Homo sapiens
Source: Human Protein Atlas

Genes (192):
- A2M: (tissue enhanced, 1683.8 nTPM)
- ABCA3: (tissue enhanced, 86.0 nTPM)
- ACOXL: (tissue enhanced, 8.7 nTPM)
- ACP5: (tissue enhanced, 155.5 nTPM)
- ACVRL1: (tissue enhanced, 83.2 nTPM)
- ADAMTS8: (tissue enhanced, 33.2 nTPM)
- ADGRF5: (tissue enhanced, 99.9 nTPM)
- ADRB1: (tissue enhanced, 11.4 nTPM)
- AGER: (tissue enriched, 687.2 nTPM)
- AGR3: (tissue enhanced, 143.6 nTPM)
- AGTR2: (tissue enhanced, 8.3 nTPM)
- ALOX5: (tissue enhanced, 69.4 nTPM)
- ALOX5AP (arachidonate 5-lipoxygenase activating protein): (group enriched, 172.6 nTPM)
- ANOS1: (tissue enhanced, 40.7 nTPM)
- APOBR: (group enriched, 11.1 nTPM)
- AQP4: (group enriched, 108.3 nTPM)
- ARHGAP45: (group enriched, 37.7 nTPM)
- BMP3: (tissue enhanced, 5.1 nTPM)
- BPIFA1: (tissue enhanced, 18.6 nTPM)
- C16orf89: (tissue enhanced, 102.1 nTPM)
- C1orf116: (tissue enhanced, 68.8 nTPM)
- CACNA2D2: (tissue enhanced, 46.3 nTPM)
- CALCRL: (tissue enhanced, 72.4 nTPM)
- CASS4: (tissue enhanced, 11.1 nTPM)
- CCDC190: (tissue enhanced, 1.5 nTPM)
- CCL18: (tissue enriched, 46.6 nTPM)
- CCL3: (tissue enhanced, 35.3 nTPM)
- CCL3L3: (tissue enhanced, 5.1 nTPM)
- CD101: (tissue enhanced, 6.3 nTPM)
- CD274: (tissue enhanced, 16.1 nTPM)
- CD300C (CD300c molecule): (tissue enhanced, 7.9 nTPM)
- CD300LF: (group enriched, 16.6 nTPM)
- CD68: (tissue enhanced, 337.0 nTPM)
- CD80: (tissue enhanced, 2.8 nTPM)
- CEACAM6: (tissue enhanced, 270.1 nTPM)
- CHIT1: (tissue enhanced, 34.3 nTPM)
- CLDN18: (group enriched, 237.8 nTPM)
- CLDN5: (tissue enhanced, 384.3 nTPM)
- CLEC6A: (tissue enhanced, 1.0 nTPM)
- CLEC7A: (group enriched, 27.9 nTPM)
- COL6A5 (collagen type VI alpha 5 chain): (tissue enhanced, 5.5 nTPM)
- COX4I2 (cytochrome c oxidase subunit 4I2): (tissue enhanced, 48.5 nTPM)
- CPA3: (tissue enhanced, 81.4 nTPM)
- CRTAC1: (tissue enhanced, 47.1 nTPM)
- CSF2: (tissue enhanced, 1.9 nTPM)
- CSF3: (tissue enhanced, 142.1 nTPM)
- CSF3R: (tissue enhanced, 134.4 nTPM)
- CTSH (cathepsin H): (tissue enhanced, 329.6 nTPM)
- CXCL17: (group enriched, 140.3 nTPM)
- CYP2F1: (tissue enhanced, 1.1 nTPM)
- CYP4B1: (tissue enhanced, 227.4 nTPM)
- DCSTAMP: (tissue enhanced, 3.5 nTPM)
- DEFA1B: (group enriched, 563.0 nTPM)
- DNAH12: (group enriched, 3.5 nTPM)
- DOCK2: (group enriched, 14.7 nTPM)
- DOK2 (docking protein 2): (tissue enhanced, 24.2 nTPM)
- DRAM1: (tissue enhanced, 88.7 nTPM)
- EFCC1: (tissue enhanced, 3.8 nTPM)
- ELAPOR2: (tissue enhanced, 20.6 nTPM)
- EMP2: (tissue enhanced, 214.6 nTPM)
- ENSG00000269711: (group enriched, 17.8 nTPM)
- EPAS1: (tissue enhanced, 388.8 nTPM)
- ESYT3: (tissue enhanced, 4.4 nTPM)
- F2RL3: (tissue enhanced, 33.0 nTPM)
- FCAR: (tissue enhanced, 10.7 nTPM)
- FCGR3A: (tissue enhanced, 196.4 nTPM)
- FCN3: (group enriched, 688.3 nTPM)
- FFAR4: (group enriched, 3.4 nTPM)
- FGFR4: (tissue enhanced, 62.9 nTPM)
- FGR: (group enriched, 83.0 nTPM)
- FMO2: (tissue enhanced, 74.8 nTPM)
- FPR3: (tissue enhanced, 26.6 nTPM)
- GALNT5: (tissue enhanced, 9.6 nTPM)
- GDF10: (tissue enhanced, 17.3 nTPM)
- GGTLC1: (group enriched, 31.2 nTPM)
- GP9: (tissue enhanced, 3.2 nTPM)
- GPRC5A: (tissue enhanced, 190.3 nTPM)
- GPSM3: (group enriched, 64.8 nTPM)
- GRIN3B: (tissue enhanced, 1.4 nTPM)
- GRP: (tissue enhanced, 8.5 nTPM)
- GZMB: (group enriched, 15.7 nTPM)
- HHIP: (tissue enhanced, 15.3 nTPM)
- HLA-DPA1: (tissue enhanced, 516.7 nTPM)
- HLA-DPB1: (tissue enhanced, 261.7 nTPM)
- HLA-DQA1: (tissue enhanced, 314.2 nTPM)
- HLA-DQA2: (tissue enhanced, 21.1 nTPM)
- HLA-DQB1: (tissue enhanced, 173.2 nTPM)
- HLA-DRA (major histocompatibility complex, class II, DR alpha): (tissue enhanced, 931.1 nTPM)
- HLA-DRB1: (tissue enhanced, 554.1 nTPM)
- HLA-DRB5: (tissue enhanced, 335.8 nTPM)
- HMCN1: (group enriched, 19.4 nTPM)
- HSPA6: (tissue enhanced, 88.5 nTPM)
- HTR3C: (tissue enriched, 2.3 nTPM)
- ICAM1: (tissue enhanced, 233.5 nTPM)
- ICAM4: (group enriched, 8.7 nTPM)
- IFI30: (tissue enhanced, 539.6 nTPM)
- IGHJ6: (group enriched, 42.5 nTPM)
- IGKV1D-33: (group enriched, 16.1 nTPM)
- IL18R1: (tissue enhanced, 11.3 nTPM)
- IL33R: (group enriched, 158.6 nTPM)
- IL6: (tissue enhanced, 140.6 nTPM)
- INMT: (tissue enhanced, 195.0 nTPM)
- ITGAE: (tissue enhanced, 6.2 nTPM)
- ITGAX: (tissue enhanced, 56.9 nTPM)
- JAML: (tissue enhanced, 40.7 nTPM)
- KCNA3: (tissue enhanced, 2.1 nTPM)
- KRT7: (tissue enhanced, 341.9 nTPM)
- LAIR1: (tissue enhanced, 27.1 nTPM)
- LAMP3: (tissue enriched, 207.1 nTPM)
- LILRA6: (group enriched, 8.6 nTPM)
- LILRB2: (group enriched, 14.3 nTPM)
- LILRB3: (tissue enhanced, 18.8 nTPM)
- LILRB4: (tissue enhanced, 13.1 nTPM)
- LPCAT1 (lysophosphatidylcholine acyltransferase 1): (tissue enhanced, 53.5 nTPM)
- LRRK2: (tissue enriched, 49.4 nTPM)
- LRRN4: (group enriched, 9.8 nTPM)
- LTK (leukocyte receptor tyrosine kinase): (tissue enhanced, 14.3 nTPM)
- MARCO: (tissue enhanced, 188.3 nTPM)
- MATN3: (tissue enhanced, 12.5 nTPM)
- MCEMP1: (group enriched, 82.9 nTPM)
- MEFV: (tissue enhanced, 3.9 nTPM)
- MRC1: (tissue enhanced, 115.2 nTPM)
- MS4A15: (tissue enriched, 41.0 nTPM)
- MS4A2: (tissue enhanced, 11.8 nTPM)
- MSR1: (tissue enriched, 113.2 nTPM)
- MYO1F: (group enriched, 29.3 nTPM)
- NAPSA: (tissue enriched, 983.7 nTPM)
- NCF2: (tissue enhanced, 61.2 nTPM)
- NCKAP5: (tissue enhanced, 10.8 nTPM)
- NDNF: (tissue enhanced, 100.4 nTPM)
- NKD2: (tissue enhanced, 40.8 nTPM)
- NKX2-1: (group enriched, 52.0 nTPM)
- OLR1: (tissue enhanced, 94.3 nTPM)
- OSCAR: (group enriched, 27.5 nTPM)
- OVCH1: (tissue enhanced, 1.4 nTPM)
- PCDH17: (tissue enhanced, 13.0 nTPM)
- PCDHA12: (tissue enhanced, 1.4 nTPM)
- PRF1: (group enriched, 15.5 nTPM)
- PRRT1B: (tissue enhanced, 5.1 nTPM)
- PRX: (tissue enhanced, 33.7 nTPM)
- PTGIR: (tissue enhanced, 55.0 nTPM)
- RASAL3 (RAS protein activator like 3): (group enriched, 10.6 nTPM)
- RGCC: (tissue enhanced, 668.1 nTPM)
- ROS1: (group enriched, 29.9 nTPM)
- RSPO4: (tissue enhanced, 11.6 nTPM)
- RTKN2: (tissue enriched, 73.2 nTPM)
- SCGB1A1: (tissue enriched, 2893.8 nTPM)
- SCGB3A1: (group enriched, 613.2 nTPM)
- SCGB3A2: (tissue enriched, 1193.6 nTPM)
- SDR16C5: (tissue enhanced, 26.9 nTPM)
- SFTA2: (group enriched, 178.9 nTPM)
- SFTPA1: (tissue enriched, 6679.7 nTPM)
- SFTPA2: (tissue enriched, 10182.2 nTPM)
- SFTPB: (tissue enriched, 3361.2 nTPM)
- SFTPC: (tissue enriched, 17411.2 nTPM)
- SFTPD: (tissue enriched, 479.1 nTPM)
- SIRPB1 (signal regulatory protein beta 1): (tissue enhanced, 18.3 nTPM)
- SLC11A1: (tissue enhanced, 83.5 nTPM)
- SLC34A2 (solute carrier family 34 member 2): (tissue enriched, 709.6 nTPM)
- SLC39A8 (solute carrier family 39 member 8): (tissue enhanced, 58.7 nTPM)
- SLC46A2: (tissue enhanced, 9.9 nTPM)
- SLC6A14: (tissue enhanced, 15.1 nTPM)
- SLC6A4: (group enriched, 27.2 nTPM)
- SLCO2A1: (tissue enhanced, 119.9 nTPM)
- SLCO4A1: (tissue enhanced, 56.0 nTPM)
- SMAD6: (tissue enhanced, 26.3 nTPM)
- SMIM41: (tissue enhanced, 18.9 nTPM)
- SPI1: (group enriched, 98.6 nTPM)
- SPN: (group enriched, 26.6 nTPM)
- ST8SIA6: (tissue enhanced, 5.6 nTPM)
- SUSD2: (tissue enhanced, 94.2 nTPM)
- SYT15B: (tissue enhanced, 10.3 nTPM)
- TBX2: (tissue enhanced, 71.7 nTPM)
- TBX21: (group enriched, 3.1 nTPM)
- TBX4: (tissue enhanced, 30.9 nTPM)
- TBX5: (tissue enhanced, 17.2 nTPM)
- TCF21: (tissue enhanced, 197.6 nTPM)
- TLR8: (tissue enhanced, 10.0 nTPM)
- TMEM100 (transmembrane protein 100): (tissue enhanced, 179.9 nTPM)
- TMEM125: (tissue enhanced, 71.4 nTPM)
- TMEM74B: (tissue enhanced, 23.0 nTPM)
- TNFRSF6B: (tissue enhanced, 53.3 nTPM)
- TREM1: (tissue enhanced, 61.6 nTPM)
- TREML1: (group enriched, 1.9 nTPM)
- TRGJP2: (tissue enhanced, 25.1 nTPM)
- TRPC6 (transient receptor potential cation channel subfamily C member 6): (tissue enhanced, 12.6 nTPM)
- ULBP1: (group enriched, 1.5 nTPM)
- UPK3B: (group enriched, 47.7 nTPM)
- VEGFD: (tissue enhanced, 40.1 nTPM)
- VEPH1: (tissue enhanced, 27.7 nTPM)
- VIPR1: (tissue enhanced, 124.0 nTPM)
- VSIG4: (tissue enhanced, 156.3 nTPM)

Gene class: Elevated expression in lung (tissue)
